TIM23 mitochondrial import inner membrane translocase complex
Xenopus tropicalis, Gene Ontology annotations

The protein transport machinery of the mitochondrial inner membrane that typically transports proteins that possess a matrix-targeting N-terminal presequence. The TIM23 complex contains three essential Tim proteins: Tim17 and Tim23 are thought to build a preprotein translocation channel while Tim44 interacts transiently with the matrix heat-shock protein Hsp70 to form an ATP-driven import motor.

Identifier: GO:0005744
Synonyms: mitochondrial inner membrane pre-sequence translocase complex; mitochondrial inner membrane presequence translocase complex; Tim23 complex
Parent terms: is a inner mitochondrial membrane protein complex
Child terms with annotated genes: PAM complex, Tim23 associated import motor (6)
Aspect: cellular component
Evidence codes: IBA biological aspect of ancestor; IEA electronic annotation

Genes annotated directly (3):
- romo1 (reactive oxygen species modulator 1): part of, IBA
- timm17a (translocase of inner mitochondrial membrane 17A): part of, IBA
- timm17b (translocase of inner mitochondrial membrane 17B): part of, IBA

Genes annotated directly: part of, IEA; IBA (4):
- timm23 (translocase of inner mitochondrial membrane 23 homolog)
- timm50 (translocase of inner mitochondrial membrane 50 homolog)
- pam16 (presequence translocase associated motor 16)
- timm21 (translocase of inner mitochondrial membrane 21 homolog)

Further genes annotated to more specific terms (5):
- dnajc15 (DnaJ heat shock protein family (Hsp40) member C15)
- dnajc19 (DnaJ heat shock protein family (Hsp40) member C19)
- grpel1 (GrpE-like 1, mitochondrial)
- grpel2 (GrpE like 2, mitochondrial)
- timm44 (translocase of inner mitochondrial membrane 44 homolog)
